microRNA set: PSAT1
Species: Homo sapiens
Database: miEAA, NPInter precursor

microRNAs (1):
- hsa-mir-1260b
